Organism: Rattus norvegicus
Source: Rat Genome Database disease ontology annotations
Evidence codes: ISO sequence orthology

Genes annotated directly (1):
- Lyrm7 (LYR motif containing 7): ISO from OMIM; ISO from ClinVar PMID:25741868

Disease: mitochondrial complex III deficiency nuclear type 8
A mitochondrial complex III deficiency characterized by childhood onset of progressive neurodegeneration that has material basis in homozygous mutation in the LYRM7 gene on chromosome 5q23.
Identifier: DOID:0080117
Synonyms: MC3DN8
Parent terms: is a mitochondrial complex III deficiency
